# Upper neuron, Brain

Organism: Mus musculus
Source: CellMarker 2.0
Tissue: Brain
Condition: normal

Marker genes (1):
- Cux1 (cut-like homeobox 1): experiment (PMID 33338423)

Papers: Differential encoding in prefrontal cortex projection neuron classes across cognitive tasks. Cell 2020 (PMID 33338423)
